Organism: Homo sapiens
Source: MSigDB 2026.2.Hs, Human Phenotype Ontology

Members (57):
- SYNE1 (spectrin repeat containing nuclear envelope protein 1)
- ELP2 (elongator acetyltransferase complex subunit 2)
- NAA10 (N-alpha-acetyltransferase 10, NatA catalytic subunit)
- SPTLC2 (serine palmitoyltransferase long chain base subunit 2)
- HSD17B4 (hydroxysteroid 17-beta dehydrogenase 4)
- TANGO2 (transport and golgi organization 2 homolog)
- CTNNB1 (catenin beta 1)
- BCOR (BCL6 corepressor)
- LRRC7 (leucine rich repeat containing 7)
- SORD (sorbitol dehydrogenase)
- PQBP1 (polyglutamine binding protein 1)
- DARS1 (aspartyl-tRNA synthetase 1)
- FUS (FUS DNA/RNA binding protein)
- AARS1 (alanyl-tRNA synthetase 1)
- RAB3GAP1 (RAB3 GTPase activating protein catalytic subunit 1)
- NTRK2 (neurotrophic receptor tyrosine kinase 2)
- TAF1 (TATA-box binding protein associated factor 1)
- NDE1 (nudE neurodevelopment protein 1)
- ACP5 (acid phosphatase 5, tartrate resistant)
- TARDBP (TAR DNA binding protein)
- ATP13A2 (ATPase cation transporting 13A2)
- IARS2 (isoleucyl-tRNA synthetase 2, mitochondrial)
- GALC (galactosylceramidase)
- FLNA (filamin A)
- H4C5 (H4 clustered histone 5)
- GCDH (glutaryl-CoA dehydrogenase)
- SIX6 (SIX homeobox 6)
- ERLIN1 (ER lipid raft associated 1)
- ALDH3A2 (aldehyde dehydrogenase 3 family member A2)
- SPTLC1 (serine palmitoyltransferase long chain base subunit 1)
- SLC25A15 (solute carrier family 25 member 15)
- FSD1L (fibronectin type III and SPRY domain containing 1 like)
- PNP (purine nucleoside phosphorylase)
- PDHX (pyruvate dehydrogenase complex component X)
- RAB3GAP2 (RAB3 GTPase activating non-catalytic protein subunit 2)
- TRMT2B (tRNA methyltransferase 2B)
- HSD17B10 (hydroxysteroid 17-beta dehydrogenase 10)
- SPG11 (SPG11 vesicle trafficking associated, spatacsin)
- UNC13A (unc-13 homolog A)
- RNU4-2 (RNA, U4 small nuclear 2)
- RNU7-1 (RNA, U7 small nuclear 1)
- HUWE1 (HECT, UBA and WWE domain containing E3 ubiquitin protein ligase 1)
- AP1S2 (adaptor related protein complex 1 subunit sigma 2)
- PSAP (prosaposin)
- TUBB3 (tubulin beta 3 class III)
- CFAP20 (cilia and flagella associated protein 20)
- MSL2 (MSL complex subunit 2)
- ADD3 (adducin 3)
- COXFA4 (cytochrome c oxidase associated subunit FA4)
- SIGMAR1 (sigma receptor chaperone 1)
- UBQLN2 (ubiquilin 2)
- SPTBN1 (spectrin beta, non-erythrocytic 1)
- GNE (glucosamine (UDP-N-acetyl)-2-epimerase/N-acetylmannosamine kinase)
- AASS (aminoadipate-semialdehyde synthase)
- ALS2 (alsin Rho guanine nucleotide exchange factor ALS2)
- GLRX5 (glutaredoxin 5)
- SOX2 (SRY-box transcription factor 2)

Gene set: HP_SPASTIC_DIPLEGIA
Spastic diplegia. Spasticity (neuromuscular hypertonia) primarily in the muscles of the legs, hips, and pelvis. [https://orcid.org/0000-0002-0736-9199]
Exact source: HP:0001264
